regulation of immunoglobulin production
Homo sapiens, miEAA, miRPathDB GO Biological process mature

microRNAs (5):
- hsa-miR-34a-5p
- hsa-miR-187-3p
- hsa-miR-127-3p
- hsa-miR-503-3p
- hsa-miR-146a-5p
